# B cell receptor complex

Organism: Canis lupus familiaris
Source: Gene Ontology annotations
Aspect: cellular component
Evidence codes: IBA biological aspect of ancestor; IEA electronic annotation

An immunoglobulin complex that is present in the plasma membrane of B cells and that in its canonical form is composed of two identical immunoglobulin heavy chains and two identical immunoglobulin light chains and a signaling subunit, a heterodimer of the Ig-alpha and Ig-beta proteins.

Genes annotated directly (4):
- CD79A (CD79a molecule): part of, IBA; IEA
- LIME1 (Lck interacting transmembrane adaptor 1): part of, IBA; IEA
- CD79B (CD79b molecule): part of, IBA; IEA
- SYK (spleen associated tyrosine kinase): part of, IEA

Identifier: GO:0019815
Synonyms: B lymphocyte receptor complex; B-cell receptor complex; B-lymphocyte receptor complex; BCR complex; immunoglobulin complex, membrane bound
Parent terms: is a immunoglobulin complex; is a plasma membrane signaling receptor complex
Child terms with annotated genes: IgM B cell receptor complex (2)
